Joubert syndrome
Homo sapiens, Enrichr library Rare Diseases GeneRIF ARCHS4 Predictions

Set type: genes associated with a disease
Resource: https://www.ncbi.nlm.nih.gov/gene/about-generif

Genes (200):
ACOT11, ADAMTSL3, ADGB, AGBL2, AGO3, AK7, AP4S1, ARMC3, ASB3, C15orf40, C1orf87, C2orf81, C4orf36, CA5A, CAPSL, CC2D2A, CCDC122, CCDC146, CCDC150, CCDC190, CCDC30, CCDC33, CCDC40, CDHR3, CDHR4,
CDKL5, CEP112, CEP126, CETN2, CFAP100, CFAP126, CFAP157, CFAP206, CFAP221, CFAP263, CFAP43, CFAP44, CFAP45, CFAP46, CFAP52, CFAP54, CFAP57, CFAP65, CFAP69, CFAP70, CFAP74, CFAP91, CHST6, CIBAR2, CIMAP3,
CLXN, CNGA4, CSPG4P12, DCDC1, DNAAF1, DNAH10, DNAH11, DNAH12, DNAH2, DNAH3, DNAH5, DNAH6, DNAH7, DNAH9, DNAI1, DNAL1, DNALI1, DRC1, DRC3, DRC7, DRC8, DRC9, DZANK1, ECT2L, EFCAB12,
EFCAB6, EFHB, EFHC1, EPB41L4A, FAM216B, FAM221A, FAM227A, FAM228B, FAM81B, FANK1, FHAD1, FOXJ1, FRK, FRMPD2, FSIP2, FTO, FZD3, GSTO2, GTF2IRD2, HCAR1, HNRNPA1P54, HOATZ, HYDIN, IFT172, IFT22,
IFT38, IFT81, INTU, KIAA1328, KIAA2012, KIF19, LDLRAD1, LINC02210, LRRC46, LRRC71, LRRC74B, LRTOMT, MCF2L2, MIPOL1, MORN3, MPV17L, MYCBPAP, NEDD4, NEK10, NEK5, NPHP1, NWD1, ODAD1, ODAD2, ODF2L,
OLA1P3, PAAF1, PCDHA4, PGM5P2, PLEKHA5, PPIL6, RABL2A, RASEF, RFX3, RILPL1, RNFT2, RP11-307A17.2, RP11-467J12.4, RP5-1000K24.2, RPAP2, RPGRIP1L, RPS6KA5, RSPH1, RSPH10B, RSPH10B2, RSPH3, RSPH4A, SANBR, SAXO2, SLC35E3,
SNTN, SPA17, SPAG17, SPAG6, SPATA17, SPATA18, SPATA6L, SPEF1, SPEF2, SRGAP3, STK33, STMND1, STPG1, TCF23, TCTN1, TCTN2, TEKT1, TEKT2, TEX9, TIPE1, TMEM212, TMEM231, TMEM232, TMEM67, TOGARAM2,
TPPP3, TSLIG3C, TSPAN19, TTC21A, TTLL9, UBXN10, VWA3A, VWA3B, WDPCP, WDR38, WDR90, WTIP, ZBBX, ZBTB8A, ZBTB8B, ZMYND10, ZNF26, ZNF273, ZNF382, ZNF445, ZNF506, ZNF713, ZNF793, ZNF8, ZNF891
